Curated Gene Ontology annotations of one organism
Evidence codes: ISS sequence or structural similarity

homocysteine desulfhydrase activity (molecular function, GO:0047982)
- SAMN04489751_4033 (L-methionine gamma-lyase): enables, ISS

methionine gamma-lyase activity (molecular function, GO:0018826)
- SAMN04489751_4033: enables, ISS

Organism: Brevibacterium picturae
